Organism: Dictyostelium discoideum
Source: Gene Ontology annotations
Aspect: biological process
Evidence codes: IBA biological aspect of ancestor; IDA direct assay; IEA electronic annotation; ISS sequence or structural similarity

Genes annotated directly (8):
- capB (hypothetical protein): involved in, IDA PMID:21667333
- cwc2 (pre-mRNA-splicing factor cwc2): involved in, ISS
- gemin2 (component of gems 2): involved in, IEA; ISS; IBA
- prpf4B (DYRK family protein kinase): involved in, ISS
- snrpC (C2H2-type zinc finger-containing protein): involved in, IEA
- snrpD1 (LSM domain-containing protein): involved in, IEA; IBA
- snrpD3 (LSM domain-containing protein): involved in, IEA; IBA
- snrpE (small nuclear ribonucleoprotein E): involved in, IBA; IEA

Genes annotated directly: involved in, IBA (6):
- DDB_G0284021 (hypothetical protein)
- ddx20 (DEAD/DEAH box helicase)
- gemin5 (component of gems 5)
- lsm4 (LSM domain-containing protein)
- snrpD2 (LSM domain-containing protein)
- strap (WD40 repeat-containing protein)

Further genes annotated to more specific terms (3):
- prpf31 (pre-mRNA processing factor 31)
- prpf6 (PRP1 splicing factor domain-containing protein)
- DDB_G0269300 (hypothetical protein)

GO term: spliceosomal snRNP assembly
The aggregation, arrangement and bonding together of one or more snRNA and multiple protein components to form a ribonucleoprotein complex that is involved in formation of the spliceosome.
Identifier: GO:0000387
Parent terms: is a protein-RNA complex assembly; part of mRNA splicing, via spliceosome
Child terms with annotated genes: spliceosomal tri-snRNP complex assembly (4)
